SMYD3 (SET and MYND domain containing 3)
Homo sapiens, ChEA3 tissue library, fibroblast

Content: genes co-expressed with the factor in samples of this tissue

Co-expressed genes (300):
ATP6V0E1, NR1I3, RPL7, COMMD9, THOC7, NDUFA9, NDUFB2, SAR1A, MTCH2, METTL6, TM2D3, PSMB6, CYSTM1, SNRNP35, COX14, SLIRP, LSM12, RRAGC, SMIM26, UQCC2, RWDD2B, RPL5P1, RP11-49K24.6, ANXA1, MYL12B,
TMEM79, RP11-500M8.7, MRPL51, COMMD1, CHP1, EXOSC1, CACUL1, AC141586.5, MIER1, OSTC, ZNF385C, PDZD11, ACOT9, ATP5F1C, REXO2, C6orf62, SPINK9, CAPZA1, HSPE1P2, FAM114A1, FUNDC2, HERPUD1, ATP5PB, ANXA2, WASHC3,
RP11-778D9.4, FKBP1C, DYNLT1, CHURC1-FNTB, RBMS3, FAM204A, RP11-234B24.6, SEC22B, TMEM126A, TMEM14C, COPS6, SRPRB, C1DP1, RABEPK, DHRS7B, RP11-111F16.2, CSNK1A1, PTS, RP11-288E14.2, NDUFA1, GNG10, PPP1R7, TOR1AIP2, TBL1XR1, DPYSL2,
NEDD8, NDUFAF2, MARCKS, DCUN1D1, BICC1, CTTN, ESD, ECI2, NDUFA12, ARPC3, MDS2, PSMB5, RPL3P3, TAX1BP1, ORMDL2, TAF13, THOC2, GGNBP2, RP11-449H3.3, SCFD1, TSPYL1, COMMD3, TLK1, EEF1E1, IAH1,
SLC39A4, NAA20, CAPN12, FTL, EIF4EP2, CSNK2B, ATP5MK, GUSBP5, PLD4, RP11-64K7.1, PSME2P2, SNRPEP2, ZNG1A, MTND6P4, DYNLL1, SEPTIN7, SCNM1, CDK7, TAF1B, COMMD8, RP11-366M4.1, SRI, SARNP, RTRAF, RPL5P8,
TAF9, TMEM41B, RPL7P33, SKP1, PIPSL, FAM110A, GLRXP3, RP11-9D8.1, PSMA5, NFU1, DUSP11, XXBAC-BCX105G6.12, MGST3, SLC25A5P1, RP11-432F4.2, CNTD1, AEBP2, LSMEM2, MTRES1, RBBP4P1, ALG5, BOLA2, NIPAL3, NDUFS4, PSG10P,
AC006386.1, AC012005.1, PCDHGA8, DDX47, TMEM11, TMEM52B, POTEC, MORF4L1, AP002962.1, DDAH1, PIP4K2A, NDUFV2P1, DNAJC3, NDUFAF3, NUTF2, KRTAP2-3, FTH1P4, UTP11, PARK7, RPF2, TTC1, MAPK1IP1L, IFT20, RP11-583F2.1, RP11-572P18.1,
RP11-47I22.4, MMADHC, RP11-745O10.4, CRYBB2P1, TMEM35B, MRPS24, RPL21P11, AXL, EIF3I, PPP1R12A, RPL7P56, PRDX3, ASCC1, CFL2, GAPDHP28, CCDC107, ATP5PO, HIGD2A, IFT25, PSMA6, EEF1A1P2, ARID5B, CTD-2287O16.1, RP11-341D18.2, PIGBOS1,
ABCA13, PRSS40A, C2orf80, CLEC2B, RPSAP53, ERCC1, SPCS2P4, PFDN5, SFTPB, PTPN7, SPCS1, TIMM17A, ETFRF1, UBE2V1, GGT6, HSP90AA6P, ARPC2, SLC5A2, SMAGP, ATOX1, DECR1, ATRX, COPS4, FNIP1, RPS27L,
DCUN1D4, DEGS2, MICOS10, BRK1, CFAP97D1, NBPF14, ARF6, RPL5P9, MT-ND6, RP11-611O2.3, RSPH10B2, TMEM14A, CCDC59, CDC26, ABHD5, PAN3, RPL13AP6, AC004980.9, HIKESHI, NYAP2, CD72, RP11-278L15.6, PPP1CB, IARS2P1, GTF2F2,
GRM7, TMEM60, CD44, PINLYP, RP11-254A17.1, CNEP1R1, CYP20A1, ATG12, SLC39A11, SKIC8, C1orf56, RPL3P9, RSPH10B, CH17-472G23.2, MRPS16, SF3B5, DYRK4, RPL5, NBR2, DMBT1L1, RRP15, MRPL36, RP11-54D18.4, AC156455.2, PMS2P1,
CD63, ZNF812P, SAR1B, NRIP3, PDHB, COMMD3-BMI1, MIEN1, SRPK2P1, CNPY2, CAMK2D, RPLP1, KCNC2, FRG1, GLTP, RPS3AP5, MPC1, SCFD2, S100A11, SLC52A3, CD300LG, CIROZ, GTF2A2, GTSF1, TMEM179B, NDUFA6
